Organism: Mus musculus
Source: Mouse Genome Informatics, Mammalian Phenotype annotations of single-gene genotypes

Genes whose perturbation gives this phenotype (1):
- Dock3 (dedicator of cyto-kinesis 3): Dock3<tm1Dasc>/Dock3<tm1Dasc> PMID:19129390

Phenotype: L5 dorsal root ganglion hypertrophy
increased bulk size of L5 spinal ganglion
Identifier: MP:0001023
Synonyms: hypertrophy of L5 ganglion; L5 dorsal root ganglia hypertrophy; L5 DRG hypertrophy
Parent terms: is a abnormal L5 dorsal root ganglion morphology
